Organism: Homo sapiens
Source: Enrichr library Rare Diseases AutoRIF Gene Lists
Set type: genes associated with a disease
Resource: https://amp.pharm.mssm.edu/geneshot/

Genes (16):
CKAP4, FGFR1, FGFR2, GAA, GDF5, GLI3, IHH, LMBR1, LRP5, LSS, NOG, PORCN, REN, ROR2, TGFB1, TP63

Gene list: Thai symphalangism syndrome
